CDKL3 (cyclin dependent kinase like 3)
Homo sapiens, KEA3, prePPI library

Content: binding partners predicted by PrePPI

Interacting proteins (240):
ERBB3 KASH5 MAP2K5 ATM SYK MYO3B MAPK6 CDK6 ZBTB8A MAP3K5 PRKG2 MDFI CDK20 PLS3 LZTS2 CHEK2 MARK4 PRKAR2A SGK3 EPHA4 EP300 STAT1 RAF1 KALRN STK24
PLEKHA7 FANK1 NEK9 TSSK6 AKT1 STK11 PRKACB CDK11A BMX ERBB4 CSNK1E YWHAQ ANKEF1 MYLK EPHA3 CDK4 GOLGA2 CSNK1D AURKA SNRK ROCK1 ASB15 ACVR1B GRK2 SGK2
ANKAR LATS1 PKN1 PAK4 CSNK2A1 TRIM27 CDKL1 ABL2 EPHA10 PRKCD PTK2 ANKRD10 WNK2 EPHA1 DAPK3 TSSK1B FXR2 MAPKAPK5 OXSR1 CDK7 CILK1 IGF1R CCNT1 IBTK PRKAR1B
NFKBIB STAMBP CCNB1 KRAS ALK PRKACA LYN NEK3 STK38 CDK5R1 MOK ANKRD50 TGFBR1 AKT3 DYRK3 PAK2 MAST3 PRKCA NEK10 GGA1 JAK2 BRAF MAPK1 TSSK2 PRKD1
KIT NEK1 PDPK1 CHUK TAOK1 CIT DAPK2 PRKCQ SNRNP70 KSR1 CDK13 IKBKE CDK11B STK25 HNRNPA2B1 PRKAA1 NEK11 AAK1 PLK1 ULK4 FGFR1 TSSK4 CSNK2A3 CDK1 NOTCH1
MAP4K3 MAPK10 JAK1 PRKAA2 CAMK1 MAPK11 IKBKB GRK4 SPEG PLK5 ANKRD31 RET ANKRD65 SRPK1 STAT3 MATK MKNK1 PAK3 TNNI3K ACBD6 KRTAP10-9 ABL1 MAP3K19 CDKL2 MARK3
EPHB1 TTBK2 ARAF MACF1 POTEJ CDK14 CDK10 LIMK1 CSNK1A1 COBL STK26 TTF2 TRIB1 RPS6KC1 EGFR MAP3K10 MAP3K3 TSSK3 APP ITK ANKRD37 TLK1 MAP3K8 EFCAB6 ZBTB14
PIM1 MAPK9 PRKCG MARK2 MAP3K4 STK3 CSK LCK NTRK1 MAK PRKCI RPS6KB1 PRKAR2B CLK4 YWHAE MAPK8IP3 PRKG1 DUSP10 STK4 CDK2 NEK8 SRC MAP3K11 CCND3 TRIB3
CCND1 CSNK2A2 ATG4A VRK3 HSPA4 LATS2 FYN RPS6KA5 CDKN2A STK33 MAP3K2 CDK9 EPHA6 BMPR1B ANKRD46 GSK3A UACA DNAAF6 NUDT12 CDKL4 STK32C MUSK CDK8 RPS6KA4 ANKRA2
MAP3K1 ELAVL1 PRKD3 GSK3B PAK1 PRKCE MTUS2 STRADA ASB14 MAP4K4 MAPK8 MAST2 ANKRD34A MAPK3 PHKG2
